Gene set: regulation of exosomal secretion
Species: Homo sapiens
Database: Harmonizome dataset GO Biological Process Annotations 2023
Description: Any process that modulates the frequency, rate or extent of exosomal secretion. (Gene Ontology, GO_1903541)
Link: http://amigo.geneontology.org/amigo/term/GO_1903541
Set type: biological process
Association: gene-biological process associations from curated gene annotations
Measurement: association by literature curation

Genes (19):
- ATP13A2 (ATPase cation transporting 13A2)
- ATP9A (ATPase phospholipid transporting 9A)
- CHMP2A (charged multivesicular body protein 2A)
- CHMP3 (charged multivesicular body protein 3)
- CHMP6 (charged multivesicular body protein 6)
- HGS (hepatocyte growth factor-regulated tyrosine kinase substrate)
- IFNG (interferon gamma)
- PDCD6IP (programmed cell death 6 interacting protein)
- PRKN (parkin RBR E3 ubiquitin protein ligase)
- RAB7A (RAB7A, member RAS oncogene family)
- SDC1 (syndecan 1)
- SDC4 (syndecan 4)
- SDCBP (syndecan binding protein)
- SMPD3 (sphingomyelin phosphodiesterase 3)
- SNF8 (SNF8 subunit of ESCRT-II)
- STAM (signal transducing adaptor molecule)
- TSG101 (tumor susceptibility 101)
- VPS4A (vacuolar protein sorting 4 homolog A)
- VPS4B (vacuolar protein sorting 4 homolog B)
